iModulon: LasR iModulon
Species: Pseudomonas aeruginosa PAO1
Database: iModulonDB, dataset precise364
Regulator: LasR or MvfR
Function: Pyochelin biosynthesis and Secretion (I) system
Category: Metal Homeostasis
Overlap with the known regulon: precision 29%, recall 63%
Method: independent component analysis of an RNA expression compendium
Expression variance explained: 1.31%

Member genes:
- PA0572: hypothetical protein [Carbohydrate transport and metabolism]
- cbpD (PA0852): chitin-binding protein CbpD [Function unknown]
- PA1245: hypothetical protein
- aprD (PA1246): alkaline protease secretion ATP-binding protein AprD [Defense mechanisms]
- aprE (PA1247): alkaline protease secretion protein AprE [Cell wall/membrane/envelope biogenesis]
- aprF (PA1248): alkaline protease secretion protein AprF [Cell wall/membrane/envelope biogenesis]
- aprA (PA1249): alkaline metalloproteinase [Secondary metabolites biosynthesis, transport, and catabolism]
- aprI (PA1250): alkaline proteinase inhibitor AprI [Function unknown]
- rsaL (PA1431): regulatory protein RsaL [Transcription]
- lasI (PA1432): acyl-homoserine-lactone synthase [Coenzyme transport and metabolism]
- PA1656: hypothetical protein [Function unknown]
- PA1657: hypothetical protein [Function unknown]
- PA1869: acyl carrier protein [Lipid transport and metabolism]
- lasA (PA1871): protease LasA [Cell wall/membrane/envelope biogenesis]
- phzB2 (PA1900): phenazine biosynthesis protein PhzB [Function unknown]
- hcnA (PA2193): hydrogen cyanide synthase subunit HcnA [Energy production and conversion]
- hcnB (PA2194): hydrogen cyanide synthase subunit HcnB [Energy production and conversion]
- hcnC (PA2195): hydrogen cyanide synthase subunit HcnC [Amino acid transport and metabolism]
- chiC (PA2300): chitinase [Carbohydrate transport and metabolism]
- ambE (PA2302): protein AmbE [Secondary metabolites biosynthesis, transport, and catabolism]
- ambD (PA2303): protein AmbD [Secondary metabolites biosynthesis, transport, and catabolism]
- ambC (PA2304): protein AmbC [Secondary metabolites biosynthesis, transport, and catabolism]
- ambB (PA2305): protein AmbB [Secondary metabolites biosynthesis, transport, and catabolism]
- pqsH (PA2587): 2-heptyl-3-hydroxy-4(1H)-quinolone synthase [Energy production and conversion]
- PA2591: transcriptional regulator [Transcription]
- PA2939: aminopeptidase [Function unknown]
- PA3326: ATP-dependent Clp protease proteolytic subunit [Post-translational modification, protein turnover,and chaperones]
- PA3330: short-chain dehydrogenase [Lipid transport and metabolism]
- fabH2 (PA3333): 3-oxoacyl-ACP synthase III [Lipid transport and metabolism]
- rhlI (PA3476): acyl-homoserine-lactone synthase [Coenzyme transport and metabolism]
- rhlB (PA3478): rhamnosyltransferase subunit B [Energy production and conversion]
- rhlA (PA3479): rhamnosyltransferase subunit A [Lipid transport and metabolism]
- PA3535: serine protease [Post-translational modification, protein turnover,and chaperones]
- lasB (PA3724): elastase LasB [Amino acid transport and metabolism]
- PA3904: hypothetical protein [Function unknown]
- PA3905: hypothetical protein [Function unknown]
- PA3906: hypothetical protein
- PA3907: hypothetical protein [Function unknown]
- PA3908: hypothetical protein [Function unknown]
- piv (PA4175): endopeptidase IV [Amino acid transport and metabolism]
- PA4677: hypothetical protein [Amino acid transport and metabolism]
- PA4917: hypothetical protein [Coenzyme transport and metabolism]
